Organism: Homo sapiens
Source: KEA3, GTEx.coexp library
Content: genes co-expressed with the kinase across GTEx samples

Co-expressed genes (300):
DOK4, KLK11, CAPNS2, RELCH, PGAP2, IL18, PTPN13, ELOVL1, RAB25, TMEM184A, CTNND1, CRB3, TACSTD2, CDC42BPG, FOXN1, CBLC, C1orf210, RDH13, SDR9C7, C19orf33, LARGE2, EFNA4, SLURP1, GSDMC, SDR42E1,
MAL2, LGALS7, PLEKHA7, PAK4, SOWAHC, VAMP8, TPRG1, SCRIB, AP1M2, EGFR, JUP, FAM135A, PLD2, SPTLC3, RBBP8NL, C3orf52, C6orf132, TMEM40, KLRG2, KIAA1671, DEGS2, ESRP1, SERPINB5, LYPD3, POF1B,
SLC39A2, PTPRF, PTK6, GJB3, ARHGEF16, ZNF750, PKP3, TMEM134, F11R, PERP, PGLYRP3, ATP2C2, ACER1, DUOXA1, LAD1, LINC01876, KMT5A, RREB1, MST1R, NMRAL2P, SPPL3, KDF1, XKRX, CWH43, PLEKHN1,
NIPAL1, LRRC1, LRBA, NCCRP1, GAN, LPIN3, GJB5, PGLYRP4, LY6D, MYCL, SULT2B1, IP6K2, MLIP-IT1, GLTP, TINCR, GRHL1, EPS8L2, CLDN1, TP63, CD9, SEMA3F, SCEL, ADAM15, GIPC1, BNIPL,
GTF3C1, STX19, STAP2, ALS2CL, CYP4F22, SCAMP2, NHSL3, RHOV, EPHB3, CD164L2, PPL, RNF225, IL20RB, ARHGEF5, TAX1BP3, SACK1G, SDCBP2, AHNAK2, SGPL1, VAV3, SACK1H, STK24, ANKRD35, RDH12, HNRNPA1P33,
ARHGEF35, IRX4, ITGB4, CERS3, TGM5, CASZ1, EPN3, IGSF3, TMEM87A, DSC3, KLF8, ATP6V1C2, MYO5B, TFAP2C, TMEM79, TANC1, IL36R, CDH1, ESRP2, PKP1, SFN, CTNNA1, ADGRF2P, TRPV4, BICD2,
TBC1D10A, CHMP4C, ALDH3B2, EPHA1, CHP2, OVOL1, COL17A1, CELSR1, PPFIBP2, PRRG4, NIPAL2, HES2, KRT80, EPHX3, TNFRSF19, LY6G6C, RARG, CRYBG2, RPS6KB2, BICDL2, MARK2, TFAP2A, CCDC120, TRIM29, MIR205HG,
LINC00640, RAB38, PRSS8, SACK1B, COL7A1, SACK1F, CDCP1, KLK8, HS3ST6, EPS8L1, GRHL3, ITPR3, LRIG3, PPDPF, DSP, CROT, PHLDB3, CXADR, RIPK4, GPR87, RNH1, FLNB, IQANK1, ST14, ZBTB7C,
OR7E91P, GGT6, KLF5, NFE2L2, APH1A, SH2D3A, SLC25A43, SSH3, IL17RE, DMKN, TMPRSS13, IL20RA, ANO9, SDC1, KLC3, SP6, KLF3, SDR16C5, SPINT1-AS1, CYP4F12, EVPL, ZDHHC5, CA12, TMEM254, PPP1R13L,
EPRS1, CLDN4, SCNN1A, SLC35F2, PROM2, VANGL2, ZNF440, CBR3-AS1, AJUBA, IRF6, REEP4, CLIC3, NIBAN2, ZBTB7B, KCTD11, ASAP3, TUFT1, RNF39, SACK1C, C1orf116, INAVA, CAMSAP3, MAPK13, KLK7, ARHGEF19,
CA13, GRB7, EIF6, ELMO3, PARD6G, DDR1, HOPX, TLCD3A, IL36RN, RAPGEFL1, GSTP1, TTC22, RNF43, SBSN, DAPL1, KRT15, TRPM4, PGAP3, CTDSPL, OVOL2, TP53AIP1, CARD14, SMIM5, GTF3C2, IRX3,
GPR157, ERBB3, ATP2C2-AS1, RASSF10, ZBTB5, PLA2G4F, FHDC1, C15orf62, PHACTR4, SPINT1, VPS36, PRRG2, MUC15, OR2A7, SH3GL1, LINC02560, NECTIN1, EFS, GRHL2, NECTIN4, CLTB, CAPN1, VPS13D, ADGRF4, CTNNBIP1

Kinase: ERBB2 (erb-b2 receptor tyrosine kinase 2)
